Set: cell corpse degradation variant WBPhenotype:0010004
Species: Caenorhabditis elegans
Database: WormEnrichr library Phenotypes WormBase 2018
Set type: genes associated with a phenotype

Genes (22):
- his-44 (Histone H2B 1)
- vps-18 (Vacuolar protein sorting-associated protein 18 homolog)
- vps-33.1 (Vacuolar protein sorting-associated protein 33A)
- his-46 (Histone H4)
- his-11 (Histone H2B 1)
- his-9 (Histone H3)
- his-15 (Histone H2B 1)
- his-12 (Histone H2A)
- his-42 (Histone H3)
- his-64 (Histone H4)
- his-56 (Histone H4)
- ced-1 (Cell death abnormality protein 1)
- vps-39 (CNH domain-containing protein;Vacuolar protein sorting-associated protein 39 homolog)
- his-13 (Histone H3)
- cdl-1 (Histone RNA hairpin-binding protein)
- his-25 (Histone H3)
- dyn-1 (Dynamin)
- ced-2 (Cell death abnormality protein 2;SH3 domain-containing protein)
- his-16 (Histone H2A)
- his-43 (Histone H2A)
- lst-4 (PX domain-containing protein;Sorting nexin lst-4)
- unc-108 (Ras-related protein Rab-2)
